microRNA set: TAF1
Species: Homo sapiens
Database: miEAA, miRTarBase mature

microRNAs (16):
- hsa-miR-7-5p
- hsa-miR-647
- hsa-miR-4430
- hsa-miR-4508
- hsa-miR-7977
- hsa-miR-5787
- hsa-miR-4284
- hsa-miR-4505
- hsa-miR-21-5p
- hsa-miR-4486
- hsa-miR-24-3p
- hsa-miR-383-3p
- hsa-miR-3178
- hsa-miR-3652
- hsa-miR-335-5p
- hsa-miR-6842-3p
